daf-4
Caenorhabditis elegans, WormEnrichr library PPI Hubs BioGRID 2018

Set type: interaction partners of the named gene

Genes (14):
- abu-1 (Activated in Blocked Unfolded protein response)
- abu-14 (Activated in Blocked Unfolded protein response)
- atp-2 (ATP synthase subunit beta, mitochondrial)
- col-119 (Nematode cuticle collagen N-terminal domain-containing protein)
- col-19 (Cuticle collagen 19)
- DAXX
- edc-3 (DFDF domain-containing protein)
- F30H5.3 (BPTI/Kunitz inhibitor domain-containing protein)
- F45D3.4 (uncharacterized protein)
- hsp-90 (Heat shock protein 90)
- idpb-1 (Intrinsically Disordered Protein, class B)
- pqn-71 (Prion-like-(Q/N-rich)-domain-bearing protein)
- scrm-1 (Phospholipid scramblase)
- T21B6.3 (Apple domain-containing protein)
